Gene set: Neurexins And Neuroligins R-HSA-6794361
Species: Homo sapiens
Database: Enrichr library Reactome 2022
Set type: genes taking part in a curated pathway
Resource: https://reactome.org/download-data

Genes (57):
APBA1, APBA2, APBA3, BEGAIN, CASK, DBNL, DLGAP1, DLGAP2, DLGAP3, DLGAP4, EPB41, EPB41L1, EPB41L2, EPB41L3, EPB41L5, GPRIN1, GRIN2A, GRIN2B, GRIN2C, GRIN2D, GRM1, GRM5, HOMER1, HOMER2, HOMER3,
LIN7A, LIN7B, LIN7C, LLGL1, LRRTM1, LRRTM2, LRRTM3, LRRTM4, MPP2, MPP3, NLGN1, NLGN2, NLGN3, NLGN4X, NLGN4Y, NRXN1, NRXN2, NRXN3, PDLIM5, SHANK1, SHANK2, SHANK3, SHARPIN, SIPA1L1, STX1A,
STXBP1, SYT1, SYT10, SYT12, SYT2, SYT7, SYT9
